# Digoxin

Organism: Homo sapiens
Source: Harmonizome dataset CTD Gene-Chemical Interactions
Set type: chemical
Association: gene-chemical associations by manual literature curation
Measurement: association by literature curation

Digitoxin beta-hydroxylated at C-12. A cardiac glycoside extracted from the foxglove plant, Digitalis lanata, it is used to control ventricular rate in atrial fibrillation and in the management of congestive heart failure with atrial fibrillation, but the margin between toxic and therapeutic doses is small. (Chemical Entities of Biological Interest Ontology, CHEBI_4551)

Genes (21):
- CCL4 (C-C motif chemokine ligand 4)
- KCNH2 (potassium voltage-gated channel subfamily H member 2)
- IL6R (interleukin 6 receptor)
- HIF1A (hypoxia inducible factor 1 subunit alpha)
- VEGFA (vascular endothelial growth factor A)
- MAPK3 (mitogen-activated protein kinase 3)
- CCL5 (C-C motif chemokine ligand 5)
- CXCL8 (C-X-C motif chemokine ligand 8)
- ABCA8 (ATP binding cassette subfamily A member 8)
- SLC22A3 (solute carrier family 22 member 3)
- NPPB (natriuretic peptide B)
- ABCB1 (ATP binding cassette subfamily B member 1)
- INS (insulin)
- NOS3 (nitric oxide synthase 3)
- CCL2 (C-C motif chemokine ligand 2)
- SLC22A1 (solute carrier family 22 member 1)
- FANCD2 (FA complementation group D2)
- RORC (RAR related orphan receptor C)
- MAPK1 (mitogen-activated protein kinase 1)
- ABCG2 (ATP binding cassette subfamily G member 2 (JR blood group))
- FANCI (FA complementation group I)

Link: http://ctdbase.org/detail.go?type=chem&acc=D004077
